Gene set: SAP30-DT
Species: Homo sapiens
Database: Enrichr library lncHUB lncRNA Co-Expression
Set type: genes whose expression correlates most with the named gene across public RNA-seq samples
Resource: https://amp.pharm.mssm.edu/lnchub/

Genes (100):
ACAD11, ADGRL4, ADM, ADSS1, AGBL3, ALPK2, ANGPT2, ANGPTL4, APLN, ARB2A, ARHGEF17, ARL10, ASPA, B4GAT1, BNIP3, BNIP3L, CAMLG, CDK18, CDKL3, CES4A, CFAP36, CFAP96, CLEC18A, CLEC18B, CLEC18C,
COL23A1, COXFA4L2, CRYZL1, DARS1, DIXDC1, DNAJC18, DPF3, DZIP1, EGLN3, EID1, ENO2, ENPEP, ENPP3, ESM1, FBXL5, FBXO16, FBXO17, FLT1, GAL3ST1, GALNT14, GET1, GPR4, GUCY1B1, HILPDA, HPCAL1,
HSF4, INSIG2, KATNAL1, KRABD3, LDB2, LEPROTL1, MAP3K7CL, MAPRE2, MATCAP1, MPI, MTCP1, MXI1, MYOCOS, NLGN1, NOL3, NOTCH4, NOVA2, NPHP3-ACAD11, NRIP2, OAZ2, PFKP, PLIN2, PNCK, PNMA2, POFUT4,
POU3F3, PPFIA4, PRUNE2, RCBTB2, RGS5, RUSC2, SAP30, SEC14L6, SEMA5B, SH3BP2, SLC15A4, SLC28A1, SLC2A5, SLC6A3, SMIM10, SORCS3, SPAG4, STX2, SYNPO, TLR3, TM4SF18, TRPC1, ZBED8, ZNF25, ZNF395
